Organism: Homo sapiens
Source: miEAA, GO Annotations indirect mature

microRNAs (394):
hsa-let-7b-5p, hsa-miR-101-3p, hsa-miR-103a-3p, hsa-miR-105-5p, hsa-miR-106a-3p, hsa-miR-106b-5p, hsa-miR-10a-5p, hsa-miR-1193, hsa-miR-1207-5p, hsa-miR-122-3p, hsa-miR-122-5p, hsa-miR-1224-3p, hsa-miR-1225-3p, hsa-miR-1233-3p, hsa-miR-1237-5p, hsa-miR-124-3p, hsa-miR-1245a, hsa-miR-1247-3p, hsa-miR-1268a, hsa-miR-1268b, hsa-miR-127-5p, hsa-miR-1281, hsa-miR-1285-3p, hsa-miR-1286, hsa-miR-129-5p,
hsa-miR-1292-3p, hsa-miR-1303, hsa-miR-1304-3p, hsa-miR-1306-5p, hsa-miR-1307-3p, hsa-miR-130a-3p, hsa-miR-130b-3p, hsa-miR-132-5p, hsa-miR-1321, hsa-miR-134-5p, hsa-miR-1343-5p, hsa-miR-138-1-3p, hsa-miR-139-3p, hsa-miR-140-3p, hsa-miR-141-5p, hsa-miR-143-5p, hsa-miR-144-3p, hsa-miR-144-5p, hsa-miR-145-5p, hsa-miR-1470, hsa-miR-147a, hsa-miR-148b-3p, hsa-miR-149-3p, hsa-miR-150-5p, hsa-miR-153-5p,
hsa-miR-15a-5p, hsa-miR-15b-5p, hsa-miR-16-5p, hsa-miR-17-5p, hsa-miR-1827, hsa-miR-186-5p, hsa-miR-1908-5p, hsa-miR-1913, hsa-miR-1915-3p, hsa-miR-192-5p, hsa-miR-193b-3p, hsa-miR-193b-5p, hsa-miR-195-5p, hsa-miR-198, hsa-miR-199a-3p, hsa-miR-199b-3p, hsa-miR-19b-3p, hsa-miR-203b-3p, hsa-miR-204-5p, hsa-miR-20a-5p, hsa-miR-20b-5p, hsa-miR-211-5p, hsa-miR-2116-3p, hsa-miR-214-5p, hsa-miR-215-5p,
hsa-miR-216b-3p, hsa-miR-217-5p, hsa-miR-218-5p, hsa-miR-219a-2-3p, hsa-miR-221-3p, hsa-miR-222-3p, hsa-miR-222-5p, hsa-miR-223-5p, hsa-miR-224-3p, hsa-miR-2276-3p, hsa-miR-2355-5p, hsa-miR-2392, hsa-miR-25-5p, hsa-miR-26b-5p, hsa-miR-297, hsa-miR-301a-3p, hsa-miR-301b-3p, hsa-miR-30b-5p, hsa-miR-31-5p, hsa-miR-3123, hsa-miR-3124-3p, hsa-miR-3127-3p, hsa-miR-3129-5p, hsa-miR-3133, hsa-miR-3135b,
hsa-miR-3144-3p, hsa-miR-3150a-3p, hsa-miR-3170, hsa-miR-3175, hsa-miR-3176, hsa-miR-3178, hsa-miR-3180, hsa-miR-3180-3p, hsa-miR-3180-5p, hsa-miR-3183, hsa-miR-3184-3p, hsa-miR-3187-3p, hsa-miR-3187-5p, hsa-miR-3190-5p, hsa-miR-3191-3p, hsa-miR-3196, hsa-miR-32-5p, hsa-miR-320a-3p, hsa-miR-323a-5p, hsa-miR-324-3p, hsa-miR-335-3p, hsa-miR-3612, hsa-miR-3616-5p, hsa-miR-3618, hsa-miR-3646,
hsa-miR-3650, hsa-miR-3652, hsa-miR-365a-5p, hsa-miR-365b-5p, hsa-miR-3662, hsa-miR-3663-3p, hsa-miR-3663-5p, hsa-miR-3666, hsa-miR-3667-3p, hsa-miR-3668, hsa-miR-3672, hsa-miR-3679-3p, hsa-miR-3692-3p, hsa-miR-374c-3p, hsa-miR-375-3p, hsa-miR-376c-3p, hsa-miR-377-3p, hsa-miR-378a-3p, hsa-miR-382-5p, hsa-miR-3925-5p, hsa-miR-3926, hsa-miR-3929, hsa-miR-3934-3p, hsa-miR-3935, hsa-miR-3940-3p,
hsa-miR-3944-5p, hsa-miR-3976, hsa-miR-3977, hsa-miR-411-5p, hsa-miR-412-3p, hsa-miR-424-5p, hsa-miR-4252, hsa-miR-4269, hsa-miR-4270, hsa-miR-4279, hsa-miR-4284, hsa-miR-4286, hsa-miR-4287, hsa-miR-4295, hsa-miR-432-5p, hsa-miR-433-3p, hsa-miR-4418, hsa-miR-4430, hsa-miR-4435, hsa-miR-4441, hsa-miR-4446-5p, hsa-miR-4455, hsa-miR-4469, hsa-miR-4477b, hsa-miR-4478,
hsa-miR-4485-5p, hsa-miR-4488, hsa-miR-4524a-3p, hsa-miR-4524a-5p, hsa-miR-4524b-5p, hsa-miR-4537, hsa-miR-454-3p, hsa-miR-455-3p, hsa-miR-4638-5p, hsa-miR-4639-3p, hsa-miR-4645-3p, hsa-miR-4649-3p, hsa-miR-4652-5p, hsa-miR-4667-3p, hsa-miR-4676-5p, hsa-miR-4680-5p, hsa-miR-4684-5p, hsa-miR-4685-3p, hsa-miR-4691-5p, hsa-miR-4694-3p, hsa-miR-4695-5p, hsa-miR-4697-5p, hsa-miR-4698, hsa-miR-4699-5p, hsa-miR-4701-5p,
hsa-miR-4706, hsa-miR-4712-3p, hsa-miR-4713-5p, hsa-miR-4716-3p, hsa-miR-4722-5p, hsa-miR-4723-3p, hsa-miR-4726-3p, hsa-miR-4728-5p, hsa-miR-4733-5p, hsa-miR-4739, hsa-miR-4742-5p, hsa-miR-4749-5p, hsa-miR-4755-3p, hsa-miR-4756-5p, hsa-miR-4763-3p, hsa-miR-4763-5p, hsa-miR-4767, hsa-miR-4768-3p, hsa-miR-4778-3p, hsa-miR-4779, hsa-miR-4781-3p, hsa-miR-4786-5p, hsa-miR-4793-3p, hsa-miR-4795-5p, hsa-miR-4797-5p,
hsa-miR-484, hsa-miR-485-5p, hsa-miR-488-5p, hsa-miR-490-3p, hsa-miR-497-5p, hsa-miR-5003-3p, hsa-miR-5007-5p, hsa-miR-500a-5p, hsa-miR-503-5p, hsa-miR-504-3p, hsa-miR-506-3p, hsa-miR-508-5p, hsa-miR-5088-3p, hsa-miR-509-3-5p, hsa-miR-509-5p, hsa-miR-511-3p, hsa-miR-513c-5p, hsa-miR-514b-5p, hsa-miR-515-5p, hsa-miR-5189-5p, hsa-miR-5195-5p, hsa-miR-519d-3p, hsa-miR-519d-5p, hsa-miR-519e-5p, hsa-miR-520a-5p,
hsa-miR-522-3p, hsa-miR-525-5p, hsa-miR-532-3p, hsa-miR-548n, hsa-miR-548s, hsa-miR-561-3p, hsa-miR-562, hsa-miR-567, hsa-miR-5683, hsa-miR-5695, hsa-miR-570-3p, hsa-miR-573, hsa-miR-574-5p, hsa-miR-575, hsa-miR-576-3p, hsa-miR-582-3p, hsa-miR-582-5p, hsa-miR-588, hsa-miR-589-3p, hsa-miR-589-5p, hsa-miR-593-5p, hsa-miR-605-3p, hsa-miR-6079, hsa-miR-612, hsa-miR-6131,
hsa-miR-615-5p, hsa-miR-627-3p, hsa-miR-629-3p, hsa-miR-636, hsa-miR-642a-5p, hsa-miR-646, hsa-miR-649, hsa-miR-6499-3p, hsa-miR-650, hsa-miR-6512-3p, hsa-miR-6514-3p, hsa-miR-6516-3p, hsa-miR-6516-5p, hsa-miR-658, hsa-miR-661, hsa-miR-663a, hsa-miR-665, hsa-miR-671-5p, hsa-miR-6715b-5p, hsa-miR-6720-5p, hsa-miR-6731-5p, hsa-miR-6734-3p, hsa-miR-6741-3p, hsa-miR-6746-5p, hsa-miR-6747-5p,
hsa-miR-6749-3p, hsa-miR-6752-5p, hsa-miR-6754-3p, hsa-miR-6754-5p, hsa-miR-6756-3p, hsa-miR-6763-5p, hsa-miR-6764-5p, hsa-miR-6769b-3p, hsa-miR-6771-3p, hsa-miR-6771-5p, hsa-miR-6777-3p, hsa-miR-6778-3p, hsa-miR-6780a-3p, hsa-miR-6785-5p, hsa-miR-6787-5p, hsa-miR-6790-3p, hsa-miR-6792-3p, hsa-miR-6794-5p, hsa-miR-6795-3p, hsa-miR-6795-5p, hsa-miR-6800-3p, hsa-miR-6807-3p, hsa-miR-6807-5p, hsa-miR-6808-5p, hsa-miR-6811-3p,
hsa-miR-6812-3p, hsa-miR-6815-3p, hsa-miR-6816-5p, hsa-miR-6817-3p, hsa-miR-6818-5p, hsa-miR-6821-3p, hsa-miR-6821-5p, hsa-miR-6825-5p, hsa-miR-6826-3p, hsa-miR-6828-5p, hsa-miR-6832-3p, hsa-miR-6832-5p, hsa-miR-6837-3p, hsa-miR-6838-5p, hsa-miR-6840-3p, hsa-miR-6842-5p, hsa-miR-6843-3p, hsa-miR-6847-5p, hsa-miR-6848-3p, hsa-miR-6849-3p, hsa-miR-6855-5p, hsa-miR-6858-3p, hsa-miR-6860, hsa-miR-6864-3p, hsa-miR-6867-3p,
hsa-miR-6867-5p, hsa-miR-6868-3p, hsa-miR-6877-5p, hsa-miR-6881-3p, hsa-miR-6883-5p, hsa-miR-6884-3p, hsa-miR-6884-5p, hsa-miR-6887-3p, hsa-miR-6887-5p, hsa-miR-6890-3p, hsa-miR-6890-5p, hsa-miR-6893-5p, hsa-miR-7110-5p, hsa-miR-7111-3p, hsa-miR-7113-3p, hsa-miR-7154-3p, hsa-miR-7154-5p, hsa-miR-7158-3p, hsa-miR-7160-5p, hsa-miR-744-5p, hsa-miR-766-3p, hsa-miR-767-5p, hsa-miR-7703, hsa-miR-7845-5p, hsa-miR-7852-3p,
hsa-miR-7853-5p, hsa-miR-7856-5p, hsa-miR-8055, hsa-miR-8079, hsa-miR-8085, hsa-miR-873-5p, hsa-miR-875-5p, hsa-miR-876-3p, hsa-miR-92a-3p, hsa-miR-92b-3p, hsa-miR-92b-5p, hsa-miR-93-5p, hsa-miR-934, hsa-miR-936, hsa-miR-939-3p, hsa-miR-939-5p, hsa-miR-940, hsa-miR-942-5p, hsa-miR-95-5p

microRNA set: melanosome transport (GO:0032402)
